Organism: Homo sapiens
Source: ChEA3 tissue library, fibroblast
Content: genes co-expressed with the factor in samples of this tissue

Co-expressed genes (300):
AC016712.1, AC009967.3, CYTH4, KRTAP9-6, PDILT, FRMPD1, LRG1, TCF23, CCL22, CR1, SHE, CYP1A2, SPATA31A7, RP11-231P20.2, STMND1, AGBL4, PRRG4, ISLR2, ZBTB8B, MPV17L, DCDC1, ZIK1P1, LY9, C2orf81, IKZF3,
RP11-270M14.1, NYAP2, STAP2, CATSPERG, RDH13, ABHD1, CREG2, ATP1A4, GP2, WFDC8, LAT2, ELOCP33, LRRC57, KCNG4, RP11-307A17.2, RP11-483G21.3, FRG2, TMPRSS11BNL, PRSS27, CRX, YWHAQP5, HCAR1, CLEC7A, CFAP97D1, FN3K,
CA6, ZNF554, BCL2L14, ZNF843, PSPN, ZNF396, TMEM105, ACAP1, PTPN3, VSIG1, RP11-566K19.12, MRPS17P1, SEC14L4, ART3, WNT9B, HYAL4, DUOX1, UNC13C, SGSM1, NWD1, RASSF6, FBXW10, RP11-1348G14.1, AC110926.4, AC074019.2,
SYNE4, PTPN7, CTB-134H23.3, AC005281.1, AL353898.1, CEACAM22P, CD96, CDC20B, TBC1D27P, ZNF674, RP1L1, RNF125, ZBTB8A, CTD-2542C24.2, FCRL2, CIMIP5, PKD1L2, CCDC62, ACACB, ASB11, EXOC3L2, DNAAF1, CCDC38, SLC13A5, RP11-382D8.5,
RP11-77H9.1, AMD1P4, ZNF793, HAMP, CDH17, LIX1, ODAPH, PLA2G2D, RSPH10B2, LRRC25, RP11-454F8.2, KLHL35, PTCHD1, NFAM1, FAM227A, FTLP3, AGXT, TERB1, CCDC198, RSPH10B, CRLF2, CTC-281F24.3, SPATA6L, CYP4F3, UGT1A1,
SNX29P2, MYO1F, VENTXP4, CATSPERB, PLIN5, KIR3DX1, C2orf15, KCNJ11, PCDHGA8, PAAF1, SIDT1, CFAP107, CELA2A, ANXA13, RP11-339B9.1, IAPP, SLC36A2, PYGM, AC016582.2, C5AR1, TMPRSS3, KHDC1, MPIG6B, SLC52A1, CD84,
PIGR, UBE2Q2P2, FCN1, OPRM1, RP3-499B10.3, FER1L5, WHAMM, RP11-551L14.4, CYP17A1, ACBD7, NMUR1, SLC26A8, RPS6KL1, IL23R, CA5A, NIPAL1, RP11-515E23.1, C2orf80, FRMPD3, G6PC2, SMPD3, RP11-480I12.9, TAF8, MDS2, AIPL1,
AC156455.2, AARD, DDX50P1, ZIM3, CNKSR3, RP5-1000K24.2, EFCAB11, CMB9-22P13.1, MANSC1, PRSS40A, HAP1, MTCO1P25, KIF6, SLC25A34, SV2C, AC025335.1, MSH5, RP11-586D19.1, PCDHB11, ZNF611, STRC, SLC36A3, PDZD7, ZC3H12D, ZNF283,
CHST6, WDR93, ZNF169, GMFG, IYD, SPATA21, NOS1, FTLP10, XKR5, CCDC88B, SFTPB, TLR10, TLCD3B, SIGLEC8, FBXW12, SPACA9, MRLN, DGKB, DHODH, ZNF665, RP11-124D2.7, ZNF347, FLACC1, PRR19, CYP2B7P,
AL354828.1, CTD-2521M24.4, TMIGD2, PLEKHD1, DNAJC5G, NOS2P3, APOC1P1, SPACA6, MEFV, ATP6V0D2, KRT42P, VWA5B1, RP11-486A14.1, CCDC30, SLC51A, BICDL1, NLRP12, SYT5, C6orf163, ZNF785, MISO1, RPL21P135, MYO15A, LRMDA, CABP4,
TBC1D30, DNAH3, AL365202.1, LILRB1, TRPM8, RP11-111M22.2, TNFSF14, SPN, SLC47A1, SOX7, HMGB1P39, GGT6, SLC4A5, SACK1F, CTXND1, CTD-2206N4.4, AK7, ANKRD45, TLR7, MAEL, DMC1, ONECUT3, SH2D3A, EYA3, RP11-209M4.1,
TMPRSS2, GYG2P1, RP11-74M13.4, MS4A7, MIER1, RTBDN, TSLIG3C, CYP4F8, TASL, TNFRSF9, NR5A2, F2RL3, ZNF556, TINCR, ZNG1F, WDR97, CARD14, VAV1, CCNB3P1, FAM9C, RPAIN, GALR1, SCN3B, PRR23C, MYO18A

Transcription factor: NOTO (notochord homeobox)
